Set: negative regulation of dna replication
Species: Homo sapiens
Database: Harmonizome dataset GO Biological Process Annotations 2015
Description: Any process that stops, prevents, or reduces the frequency, rate or extent of DNA replication. (Gene Ontology, GO_0008156)
Link: http://amigo.geneontology.org/amigo/term/GO:0008156
Set type: biological process

Genes (44):
ACD ATR BLM BRCA2 CDAN1 CDC6 CDK9 CERS1 CHEK2 ENPP7 FBXW7 GDF2 GMNN GTPBP4 HCRT HUS1 LIG3 MAPK15 MEN1 MRE11 NF2 PDS5A PID1 PIF1 PINX1
PML POT1 PPARG RAD17 S100A11 SMC1A SMC3 STAG2 TERF1 TERF2 TGFB1 TGFB3 TINF2 TIPIN TP53 TSPYL2 TTF1 WAPL ZRANB3
